TG(14:0/22:5(4Z,7Z,10Z,13Z,16Z)/22:4(7Z,10Z,13Z,16Z))
Homo sapiens, Harmonizome dataset HMDB Metabolites of Enzymes

Link: http://www.hmdb.ca/metabolites/HMDB42742
Set type: metabolite
Association: protein-metabolite associations by manual literature curation
Measurement: association by literature curation

Genes (34):
- DGAT2 (diacylglycerol O-acyltransferase 2)
- CD36 (CD36 molecule (CD36 blood group))
- APOA1 (apolipoprotein A1)
- LIPF (lipase F, gastric type)
- APOE (apolipoprotein E)
- CPT1A (carnitine palmitoyltransferase 1A)
- APOC3 (apolipoprotein C3)
- CEL (carboxyl ester lipase)
- LPL (lipoprotein lipase)
- LIPE (lipase E, hormone sensitive type)
- DGAT1 (diacylglycerol O-acyltransferase 1)
- APOA5 (apolipoprotein A5)
- CPT1B (carnitine palmitoyltransferase 1B)
- CES1 (carboxylesterase 1)
- LIPC (lipase C, hepatic type)
- MOGAT2 (monoacylglycerol O-acyltransferase 2)
- MOGAT3 (monoacylglycerol O-acyltransferase 3)
- PLB1 (phospholipase B1)
- LIPG (lipase G, endothelial type)
- APOA4 (apolipoprotein A4)
- PNPLA4 (patatin like domain 4, phospholipase and triacylglycerol lipase)
- PNLIP (pancreatic lipase)
- PNLIPRP1 (pancreatic lipase related protein 1)
- P4HB (prolyl 4-hydroxylase subunit beta)
- MGLL (monoglyceride lipase)
- LIPA (lipase A, lysosomal acid type)
- MOGAT1 (monoacylglycerol O-acyltransferase 1)
- PNLIPRP2 (pancreatic lipase related protein 2 (gene/pseudogene))
- APOB (apolipoprotein B)
- CPT2 (carnitine palmitoyltransferase 2)
- SLC27A1 (solute carrier family 27 member 1)
- PNPLA3 (patatin like domain 3, 1-acylglycerol-3-phosphate O-acyltransferase)
- MTTP (microsomal triglyceride transfer protein)
- CETP (cholesteryl ester transfer protein)
